Organism: Aspergillus nidulans FGSC A4
Source: Gene Ontology annotations
Aspect: biological process
Evidence codes: IMP mutant phenotype

Genes annotated directly (2):
- orsA: acts upstream of or within, IMP PMID:19448638; IMP PMID:20174687
- orsB: acts upstream of or within, IMP PMID:20174687

GO term: F-9775B biosynthetic process
The chemical reactions and pathways resulting in the formation of F-9775B.
Identifier: GO:1900614
Synonyms: F-9775B anabolism; F-9775B biosynthesis; F-9775B formation; F-9775B synthesis
Parent terms: is a polyketide biosynthetic process; is a phenol-containing compound biosynthetic process
